Organism: Homo sapiens
Source: Harmonizome dataset PFOCR Pathway Figure Associations 2024
Set type: pathway
Association: protein-pathway associations extracted from figures in published literature
Measurement: association by literature curation

Genes (8):
BDNF, SIRT1, TSC1, RHEB, GRB2, MTOR, PTEN, TSC2

Set: PMC11007187__F4
Decoding the secrets of longevity: unraveling nutraceutical and miRNA-Mediated aging pathways and therapeutic strategies (Pathway Figure Optical Character Recognition, )
Study: PMC11007187
Link: https://pfocr.wikipathways.org/figures/PMC11007187__F4.html
